Pathway: General transcription by RNA polymerase I
Species: Homo sapiens
Database: PANTHER Pathway, Enrichment Map gene sets
Identifier: P00022

Genes (15):
- TAF1C (TATA-box binding protein associated factor, RNA polymerase I subunit C)
- TAF8 (TATA-box binding protein associated factor 8)
- TAF1B (TATA-box binding protein associated factor, RNA polymerase I subunit B)
- CAVIN1 (caveolae associated protein 1)
- PSMC3IP (PSMC3 interacting protein)
- RRN3 (RNA polymerase I transcription factor RRN3)
- TBP (TATA-box binding protein)
- TTF1 (transcription termination factor 1)
- TAF1A (TATA-box binding protein associated factor, RNA polymerase I subunit A)
- POLR1B (RNA polymerase I subunit B)
- UBTF (upstream binding transcription factor)
- POLR1D (RNA polymerase I and III subunit D)
- POLR2K (RNA polymerase II, I and III subunit K)
- TBPL2 (TATA-box binding protein like 2)
- TBPL1 (TATA-box binding protein like 1)
